# small GTPase mediated signal transduction (GO:0007264)

Organism: Rattus norvegicus
Source: miEAA, GO Annotations indirect mature

microRNAs (10):
- rno-let-7a-5p
- rno-let-7d-5p
- rno-let-7e-5p
- rno-miR-1-3p
- rno-miR-124-3p
- rno-miR-132-3p
- rno-miR-200a-3p
- rno-miR-21-5p
- rno-miR-29b-1-5p
- rno-miR-494-3p
